microRNA set: CAUAACA
Species: Mus musculus
Database: miEAA, miRBase Seed family mature

microRNAs (3):
- mmu-miR-669a-3p
- mmu-miR-669o-3p
- mmu-miR-669a-3-3p
